Alpha-secretase (ASE)
Therapeutic Target Database, clinical trial target



Drugs by highest clinical status
Phase 2: APH-1105; ID1201
Phase 1: APH-1104
